# PMC3102668-pone.0019774.s020.xls-LR5 Vs LR4-down Regulation-Human Gene

Organism: Homo sapiens
Source: Enrichr library Rummagene signatures
Set type: gene sets mined from supplementary tables of open-access papers
Resource: https://rummagene.com/

Labelled down (16):
ANAPC13 MAZ DDAH2 HSPB1 PSMA2 ASNS MAPRE3 FLNC RSL24D1 HSPB2 CSNK1G2 CDO1 HACD1 THY1 PDLIM7 GOLGB1

Study: PMC3102668
